Organism: Homo sapiens
Source: Harmonizome dataset GeneRIF Biological Term Annotations
Set type: biological term
Association: gene-biological term associations from literature-supported statements describing functions of genes
Measurement: association by literature curation

Genes (8):
- BIRC5 (baculoviral IAP repeat containing 5)
- FEN1 (flap structure-specific endonuclease 1)
- IGF2 (insulin like growth factor 2)
- KLF6 (KLF transcription factor 6)
- MIR100 (microRNA 100)
- MIR145 (microRNA 145)
- MUC1 (mucin 1, cell surface associated)
- XPO1 (exportin 1)

Gene set: cancerrelevant
